MXI1 (MAX interactor 1, dimerization protein)
Homo sapiens, TransmiR v3, ChIP-seq

Level 1: binding at a predicted promoter (270):
hsa-mir-3678, hsa-mir-1305, hsa-mir-197, hsa-mir-5189, hsa-mir-1184-1, hsa-mir-378a, hsa-mir-4633, hsa-mir-1301, hsa-mir-551a, hsa-mir-6764, hsa-mir-9851, hsa-mir-6724-1, hsa-mir-375, hsa-mir-6835, hsa-mir-6721, hsa-mir-4455, hsa-mir-649, hsa-mir-6505, hsa-mir-6842, hsa-mir-124-3, hsa-mir-4487, hsa-mir-10394, hsa-mir-492, hsa-mir-4673, hsa-mir-132,
hsa-mir-4536-2, hsa-mir-3680-2, hsa-mir-603, hsa-mir-6724-3, hsa-mir-139, hsa-mir-153-1, hsa-mir-4537, hsa-mir-5194, hsa-mir-6784, hsa-mir-10399, hsa-mir-4795, hsa-mir-6737, hsa-mir-1286, hsa-mir-4669, hsa-mir-10395, hsa-mir-12127, hsa-mir-103a-1, hsa-mir-4521, hsa-mir-4539, hsa-mir-1538, hsa-mir-4256, hsa-mir-6799, hsa-mir-6841, hsa-mir-99a, hsa-mir-4804,
hsa-mir-10396a, hsa-mir-1302-10, hsa-mir-212, hsa-mir-3154, hsa-mir-12128, hsa-mir-5699, hsa-mir-4656, hsa-mir-12115, hsa-mir-2276, hsa-mir-6745, hsa-mir-4728, hsa-mir-548c, hsa-mir-4660, hsa-mir-10393, hsa-mir-199b, hsa-mir-4536-1, hsa-mir-6756, hsa-mir-670, hsa-mir-10525, hsa-mir-3180-2, hsa-mir-12122, hsa-mir-2682, hsa-mir-616, hsa-mir-1225, hsa-mir-548f-3,
hsa-mir-6800, hsa-mir-15a, hsa-mir-146a, hsa-mir-6852, hsa-mir-548h-2, hsa-mir-4714, hsa-mir-1537, hsa-mir-3178, hsa-mir-6823, hsa-mir-7705, hsa-mir-3162, hsa-mir-4767, hsa-mir-7-1, hsa-mir-365a, hsa-mir-874, hsa-mir-3908, hsa-mir-657, hsa-mir-4507, hsa-mir-146b, hsa-mir-3613, hsa-mir-4486, hsa-mir-5693, hsa-mir-632, hsa-mir-204, hsa-mir-6762,
hsa-mir-4514, hsa-mir-1255b-2, hsa-mir-7850, hsa-mir-6833, hsa-mir-4500, hsa-mir-338, hsa-mir-4793, hsa-mir-378d-2, hsa-mir-12130, hsa-mir-12119, hsa-mir-4480, hsa-mir-3928, hsa-mir-4674, hsa-mir-4716, hsa-mir-3919, hsa-mir-5700, hsa-mir-3184, hsa-mir-1206, hsa-mir-1231, hsa-mir-3188, hsa-mir-24-1, hsa-mir-1248, hsa-mir-6504, hsa-mir-6821, hsa-mir-6785,
hsa-mir-6081, hsa-mir-7-2, hsa-mir-4466, hsa-mir-6829, hsa-mir-5087, hsa-mir-5696, hsa-mir-4712, hsa-mir-4520-2, hsa-mir-4477b, hsa-mir-1228, hsa-mir-6755, hsa-mir-422a, hsa-mir-27a, hsa-mir-5004, hsa-mir-618, hsa-mir-5708, hsa-mir-6501, hsa-mir-4753, hsa-let-7c, hsa-mir-4754, hsa-mir-555, hsa-mir-125b-2, hsa-mir-5692c-2, hsa-mir-4680, hsa-mir-548t,
hsa-mir-4735, hsa-mir-5684, hsa-mir-12114, hsa-mir-1843, hsa-mir-6760, hsa-mir-6080, hsa-mir-2467, hsa-mir-10392, hsa-mir-23b, hsa-mir-6777, hsa-mir-24-2, hsa-mir-3649, hsa-mir-648, hsa-mir-5093, hsa-mir-6129, hsa-mir-3913-1, hsa-mir-33b, hsa-mir-8485, hsa-mir-339, hsa-mir-4757, hsa-mir-21, hsa-mir-3145, hsa-mir-4687, hsa-mir-3921, hsa-mir-3180-3,
hsa-mir-3142, hsa-mir-129-2, hsa-mir-1250, hsa-mir-499b, hsa-mir-4310, hsa-mir-7156, hsa-mir-4538, hsa-mir-4761, hsa-mir-4738, hsa-mir-190a, hsa-mir-3648-2, hsa-mir-5787, hsa-mir-617, hsa-mir-4667, hsa-mir-1302-3, hsa-mir-8072, hsa-mir-5192, hsa-mir-3925, hsa-mir-608, hsa-mir-4746, hsa-mir-8076, hsa-mir-4522, hsa-mir-1205, hsa-mir-4794, hsa-mir-6796,
hsa-mir-16-1, hsa-mir-10398, hsa-mir-607, hsa-mir-10397, hsa-mir-5586, hsa-mir-4304, hsa-mir-4496, hsa-mir-3912, hsa-mir-3913-2, hsa-mir-3180-1, hsa-mir-4784, hsa-mir-1234, hsa-mir-326, hsa-mir-6754, hsa-mir-7112, hsa-mir-3128, hsa-mir-563, hsa-mir-4766, hsa-mir-548v, hsa-mir-1179, hsa-mir-564, hsa-mir-6859-2, hsa-mir-3688-2, hsa-mir-4308, hsa-mir-11401,
hsa-mir-12136, hsa-mir-27b, hsa-mir-4316, hsa-mir-4440, hsa-mir-6075, hsa-let-7g, hsa-mir-3664, hsa-mir-23a, hsa-mir-4449, hsa-mir-4785, hsa-mir-639, hsa-mir-6753, hsa-mir-9898, hsa-mir-3658, hsa-mir-4441, hsa-mir-4737, hsa-mir-7854, hsa-mir-5571, hsa-mir-4464, hsa-mir-1207, hsa-mir-661, hsa-mir-6716, hsa-mir-6131, hsa-mir-3648-1, hsa-mir-4638,
hsa-mir-181a-2, hsa-mir-3180-5, hsa-mir-181b-2, hsa-mir-3143, hsa-mir-6770-2, hsa-mir-4639, hsa-mir-3155a, hsa-mir-193b, hsa-mir-4508, hsa-mir-548ak, hsa-mir-6511a-2, hsa-mir-4751, hsa-mir-4289, hsa-mir-1827, hsa-mir-8075, hsa-mir-1909, hsa-mir-10401, hsa-mir-5584, hsa-mir-3180-4, hsa-mir-6132

Level 2: binding at a promoter supported by high-throughput data (510):
hsa-mir-548d-1, hsa-mir-3659, hsa-mir-6759, hsa-mir-614, hsa-mir-7111, hsa-mir-4775, hsa-mir-4742, hsa-mir-545, hsa-mir-6894, hsa-mir-3654, hsa-mir-3177, hsa-mir-3064, hsa-mir-7108, hsa-mir-6834, hsa-mir-6741, hsa-mir-4453, hsa-mir-6822, hsa-mir-4720, hsa-mir-922, hsa-mir-941-1, hsa-mir-6733, hsa-mir-6798, hsa-mir-3619, hsa-mir-7107, hsa-let-7i,
hsa-mir-301b, hsa-mir-4748, hsa-mir-320a, hsa-mir-8057, hsa-mir-593, hsa-mir-6847, hsa-mir-550a-3, hsa-mir-609, hsa-mir-6770-3, hsa-mir-1278, hsa-mir-4258, hsa-mir-5588, hsa-mir-1203, hsa-mir-6869, hsa-mir-625, hsa-mir-4644, hsa-mir-3691, hsa-mir-582, hsa-mir-562, hsa-mir-6825, hsa-mir-877, hsa-mir-6839, hsa-mir-6514, hsa-mir-1322, hsa-mir-4762,
hsa-mir-597, hsa-mir-6772, hsa-mir-6789, hsa-mir-19a, hsa-mir-5581, hsa-mir-4254, hsa-mir-4326, hsa-mir-6840, hsa-mir-578, hsa-mir-6862-2, hsa-mir-671, hsa-mir-6124, hsa-mir-6832, hsa-mir-4423, hsa-mir-6878, hsa-mir-3198-2, hsa-mir-33a, hsa-mir-1285-1, hsa-mir-6747, hsa-mir-491, hsa-mir-6817, hsa-mir-6886, hsa-mir-636, hsa-mir-6506, hsa-mir-4523,
hsa-mir-16-2, hsa-mir-6837, hsa-mir-7109, hsa-mir-4296, hsa-mir-6844, hsa-mir-5088, hsa-mir-3916, hsa-mir-6866, hsa-mir-4665, hsa-mir-761, hsa-mir-629, hsa-mir-4729, hsa-mir-1908, hsa-mir-4448, hsa-mir-6804, hsa-mir-320b-2, hsa-mir-1914, hsa-mir-6729, hsa-mir-3158-1, hsa-mir-4800, hsa-mir-101-1, hsa-mir-3150a, hsa-mir-5089, hsa-mir-30b, hsa-mir-1913,
hsa-mir-4525, hsa-mir-643, hsa-mir-7847, hsa-mir-6824, hsa-mir-7-3, hsa-mir-1180, hsa-mir-3973, hsa-mir-93, hsa-mir-378j, hsa-mir-4755, hsa-mir-1539, hsa-mir-3176, hsa-mir-30d, hsa-mir-3193, hsa-mir-8055, hsa-mir-4774, hsa-mir-4489, hsa-mir-554, hsa-mir-1288, hsa-mir-6826, hsa-mir-6732, hsa-mir-4485, hsa-mir-6748, hsa-mir-3684, hsa-mir-1183,
hsa-mir-548al, hsa-mir-6768, hsa-mir-548a-3, hsa-mir-6853, hsa-mir-6511b-1, hsa-mir-937, hsa-mir-591, hsa-mir-4651, hsa-mir-613, hsa-mir-6881, hsa-mir-1268b, hsa-mir-1290, hsa-mir-5587, hsa-mir-4690, hsa-mir-374a, hsa-mir-6801, hsa-mir-3146, hsa-mir-4658, hsa-mir-6816, hsa-mir-6810, hsa-mir-4709, hsa-mir-1293, hsa-mir-454, hsa-mir-1304, hsa-mir-92b,
hsa-mir-4730, hsa-mir-4646, hsa-mir-3680-1, hsa-mir-6749, hsa-let-7a-1, hsa-mir-4641, hsa-mir-361, hsa-mir-1303, hsa-mir-6125, hsa-mir-4688, hsa-mir-1292, hsa-mir-7110, hsa-mir-6776, hsa-mir-5001, hsa-mir-6889, hsa-mir-6781, hsa-mir-3153, hsa-mir-5697, hsa-mir-628, hsa-mir-17, hsa-mir-4534, hsa-mir-6883, hsa-mir-3671, hsa-mir-576, hsa-mir-2681,
hsa-mir-561, hsa-mir-4705, hsa-mir-6778, hsa-mir-4666a, hsa-mir-1253, hsa-mir-3944, hsa-mir-4315-2, hsa-mir-6875, hsa-mir-569, hsa-mir-3655, hsa-mir-4659a, hsa-mir-6751, hsa-mir-4727, hsa-mir-6070, hsa-mir-4782, hsa-mir-18a, hsa-mir-4779, hsa-mir-1233-1, hsa-mir-5191, hsa-mir-2909, hsa-mir-5010, hsa-mir-3137, hsa-mir-128-1, hsa-mir-4743, hsa-mir-6511b-2,
hsa-mir-8077, hsa-mir-658, hsa-mir-6500, hsa-mir-6873, hsa-mir-6513, hsa-mir-941-3, hsa-mir-5591, hsa-mir-3134, hsa-mir-4263, hsa-mir-6812, hsa-mir-7161, hsa-mir-635, hsa-mir-941-5, hsa-mir-1469, hsa-mir-22, hsa-mir-130b, hsa-mir-553, hsa-mir-3165, hsa-mir-550a-1, hsa-mir-548h-3, hsa-mir-621, hsa-mir-6773, hsa-mir-29b-2, hsa-mir-7851, hsa-mir-4444-1,
hsa-mir-4295, hsa-mir-6865, hsa-mir-3136, hsa-mir-5706, hsa-mir-4452, hsa-mir-4470, hsa-mir-3651, hsa-mir-5094, hsa-mir-92a-1, hsa-mir-3189, hsa-mir-6770-1, hsa-mir-644a, hsa-mir-25, hsa-mir-101-2, hsa-mir-3692, hsa-mir-301a, hsa-mir-4657, hsa-mir-1237, hsa-mir-1306, hsa-mir-5047, hsa-mir-193a, hsa-mir-5091, hsa-mir-6895, hsa-mir-4745, hsa-mir-6857,
hsa-mir-590, hsa-mir-210, hsa-mir-3138, hsa-mir-29c, hsa-mir-8082, hsa-mir-548o-2, hsa-mir-4777, hsa-mir-20a, hsa-mir-95, hsa-mir-5695, hsa-mir-3130-2, hsa-mir-3122, hsa-mir-1236, hsa-mir-3611, hsa-mir-4691, hsa-mir-4648, hsa-mir-7976, hsa-mir-659, hsa-mir-5187, hsa-mir-199a-1, hsa-mir-484, hsa-mir-3909, hsa-mir-664b, hsa-mir-4750, hsa-mir-4695,
hsa-mir-4724, hsa-mir-6734, hsa-mir-558, hsa-mir-634, hsa-mir-4672, hsa-mir-4323, hsa-mir-548s, hsa-mir-6890, hsa-mir-2278, hsa-mir-1271, hsa-mir-647, hsa-mir-4706, hsa-mir-181b-1, hsa-mir-6766, hsa-mir-6511a-1, hsa-mir-1233-2, hsa-mir-3667, hsa-mir-6846, hsa-mir-6079, hsa-mir-550a-2, hsa-mir-4655, hsa-mir-4723, hsa-mir-6885, hsa-mir-6735, hsa-mir-4663,
hsa-mir-571, hsa-mir-5690, hsa-mir-6861, hsa-mir-630, hsa-mir-4512, hsa-mir-3620, hsa-mir-6758, hsa-mir-9-3, hsa-mir-7703, hsa-mir-1254-1, hsa-mir-588, hsa-mir-4786, hsa-mir-32, hsa-mir-1178, hsa-mir-548aw, hsa-mir-4511, hsa-mir-4315-1, hsa-mir-6739, hsa-mir-423, hsa-mir-1200, hsa-mir-624, hsa-mir-586, hsa-mir-6726, hsa-mir-6133, hsa-mir-4479,
hsa-mir-4653, hsa-mir-324, hsa-mir-3621, hsa-mir-6767, hsa-mir-4434, hsa-mir-3132, hsa-mir-5000, hsa-mir-3160-1, hsa-mir-941-4, hsa-mir-3942, hsa-mir-194-2, hsa-mir-421, hsa-mir-19b-1, hsa-mir-1243, hsa-mir-4721, hsa-mir-6783, hsa-mir-6512, hsa-mir-4771-2, hsa-mir-544b, hsa-mir-4458, hsa-mir-6515, hsa-mir-548u, hsa-mir-3164, hsa-let-7f-1, hsa-mir-15b,
hsa-mir-3179-1, hsa-mir-140, hsa-mir-6797, hsa-mir-6802, hsa-mir-3605, hsa-mir-4482, hsa-mir-579, hsa-mir-4642, hsa-mir-1273c, hsa-mir-6871, hsa-mir-3656, hsa-mir-191, hsa-mir-4725, hsa-mir-3917, hsa-mir-6793, hsa-mir-5585, hsa-mir-30c-1, hsa-mir-4744, hsa-mir-548n, hsa-mir-6780b, hsa-mir-2110, hsa-mir-3192, hsa-mir-1227, hsa-mir-499a, hsa-mir-425,
hsa-mir-567, hsa-mir-30e, hsa-mir-1307, hsa-mir-6728, hsa-mir-6508, hsa-mir-3653, hsa-mir-4647, hsa-let-7d, hsa-mir-192, hsa-mir-3120, hsa-mir-4422, hsa-mir-6868, hsa-mir-365b, hsa-mir-4765, hsa-mir-6849, hsa-mir-4421, hsa-mir-4781, hsa-mir-7706, hsa-mir-4467, hsa-mir-933, hsa-mir-6743, hsa-mir-4747, hsa-mir-6859-3, hsa-mir-7974, hsa-mir-769,
hsa-mir-7106, hsa-mir-623, hsa-mir-2277, hsa-mir-939, hsa-mir-4498, hsa-mir-3140, hsa-mir-6775, hsa-mir-943, hsa-mir-6790, hsa-mir-6806, hsa-mir-3115, hsa-mir-6862-1, hsa-mir-106b, hsa-mir-760, hsa-mir-940, hsa-mir-6786, hsa-mir-6877, hsa-mir-186, hsa-mir-3181, hsa-mir-637, hsa-mir-3939, hsa-mir-6509, hsa-mir-1825, hsa-mir-6854, hsa-mir-1181,
hsa-mir-6848, hsa-mir-6864, hsa-mir-3179-4, hsa-mir-8064, hsa-mir-5090, hsa-mir-7856, hsa-mir-3646, hsa-mir-148a, hsa-mir-6836, hsa-mir-3607, hsa-mir-3163, hsa-mir-6893, hsa-mir-3657, hsa-mir-3614, hsa-mir-4515, hsa-mir-6516, hsa-mir-6874, hsa-mir-611, hsa-mir-1289-1, hsa-mir-6831, hsa-mir-6750, hsa-mir-1204, hsa-mir-3127, hsa-mir-148b, hsa-mir-548l,
hsa-mir-589, hsa-mir-7113, hsa-mir-6843, hsa-mir-4668, hsa-mir-762, hsa-mir-6855, hsa-mir-3677, hsa-mir-3129, hsa-mir-3652, hsa-mir-378g, hsa-mir-4517, hsa-mir-6805, hsa-mir-6850, hsa-mir-6719, hsa-mir-6084, hsa-mir-638, hsa-mir-4677, hsa-mir-6820, hsa-mir-6752, hsa-mir-6780a, hsa-mir-5009, hsa-mir-6819, hsa-mir-626, hsa-mir-664a, hsa-mir-1343,
hsa-mir-5582, hsa-mir-6742, hsa-mir-4438, hsa-mir-548at, hsa-mir-181a-1, hsa-mir-6803, hsa-mir-1252, hsa-mir-3618, hsa-mir-3117, hsa-mir-6884, hsa-mir-640, hsa-mir-3199-2, hsa-mir-4664, hsa-mir-580, hsa-mir-7114, hsa-mir-5687, hsa-mir-6851, hsa-mir-374b, hsa-mir-1291, hsa-mir-548ar, hsa-mir-3121, hsa-mir-3941, hsa-mir-548aa-2, hsa-mir-6882, hsa-mir-103a-2,
hsa-mir-6838, hsa-mir-3662, hsa-mir-4519, hsa-mir-1226, hsa-mir-3157, hsa-mir-548e, hsa-mir-6879, hsa-mir-600, hsa-mir-941-2, hsa-mir-942
